46,XY difference of sex development due to 17-beta-hydroxysteroid dehydrogenase 3 deficiency
Homo sapiens, Orphanet rare diseases and associated genes

A rare difference of sex development characterized by 17-beta hydroxysteroid dehydrogenase 3 deficiency that affects individuals with a 46,XY karyotype leading to underandrogenization of the genitalia.

Identifier: ORPHA:752
Parent terms: is a 46,XY difference of sex development due to testicular steroidogenesis defect; is a Rare male infertility due to testicular endocrine disorder; is a Rare female infertility due to adrenal disorder of genetic origin; is a Rare female infertility due to an adrenal disorder

Associated genes (1):
- HSD17B3 (hydroxysteroid 17-beta dehydrogenase 3): disease-causing germline mutation(s) (loss of function)
